CTD Gene-Chemical Interactions
Organism: Homo sapiens
Source: Harmonizome
Chemical-gene interactions curated from literature

## 2-(3-pyridinyl)-1-hydroxyethylidene-1,1-phosphonocarboxylic acid
Genes: RAB6A

## barbituric acid
A barbiturate, the structure of which is that of perhydropyrimidine substituted at C-2, -4 and -6 by oxo groups. Barbituric acid is the parent compound of barbiturate drugs, although it is not itself pharmacologically active. (Chemical Entities of Biological Interest Ontology, CHEBI_16294)
Genes: MAOB

## lucidenic acid Q
Genes: HMOX1

## Cholesterol, VLDL
Genes: APOE, ATP7B, LIPC

## tris(2-ethylhexyl)phosphate
Genes: ESR1, NR1I2, NR3C1, TP53

## glutathione sulfinamide
Genes: MGST1

## 4-(2-chloro-4-(2-piperidin-1-ylethoxy)phenyl)-5-(2,6-dichloro-4-hydroxyphenyl)-2-imidazoline
Genes: ESR1, ESR2

## trans-phytol
Genes: CREB1, CYP19A1

## SK&F 91488
Genes: HNMT

## taurolithocholic acid 3-sulfate
Genes: AGT, CASP3, CFTR, CHRM1

## 3-(4-chlorophenyl)-adamantane-1-carboxylic acid (pyridin-4-ylmethyl)amide
Genes: AKT1, ESR1

## Ro 16-9100
Genes: IVL

## Iron, Dietary
Genes: CAT, GSR, ODC1, SOD1

## potassium diazoacetate
Genes: TP53

## formylmethionyl-leucyl-phenylalanine methyl ester
A peptide that has formula C22H33N3O5S. (Chemical Entities of Biological Interest Ontology, CHEBI_5158)
Genes: ITGB2

## alginic acid
Genes: ICAM1, TNF

## cyclopiazonic acid
Genes: CASP3, F2RL1, SPTAN1, STAR, TP73

## adenosine 3'-phosphate-5'-phosphate
Genes: SULT1A1, SULT1E1, SULT2A1

## butyl phosphorotrithioate
Genes: CNR1, FAAH, NR1I3

## 3-fluoro-4-(4-((2-(3-fluorophenyl)pyrrolidin-1-yl)methyl)phenoxy)benzamide
Genes: OPRK1

## N-(2-amino-3-methyl-n-butyl)-3-((bis-4-fluorophenyl)methoxy)tropane
Genes: CYP1A2, CYP2C19, CYP2D6, CYP2E1

## p-tert-amylphenol
An alkylbenzene that has formula C11H16O. (Chemical Entities of Biological Interest Ontology, CHEBI_35096)
Genes: AR, ESR1, ESR2

## Calcium Channel Blockers
One of a class of drugs that acts by selective inhibition of calcium influx through cell membranes or on the release and binding of calcium in intracellular pools. (Chemical Entities of Biological Interest Ontology, CHEBI_38215)
Genes: GCG

## alpha-hexylcinnamaldehyde
Genes: IL2

## Prostaglandin H2
A prostaglandins H that has formula C20H32O5. (Chemical Entities of Biological Interest Ontology, CHEBI_15554)
Genes: GSTM2, GSTM3, PTGDS

## 5-acetyl-1,1,2,6-tetramethyl-3-isopropylindane
Genes: AR, ESR1

## 5-O-methyl-(E)-resveratrol-3-O-beta-D-apiofuranosyl-(1-6)-beta-D-glucopyranoside
Genes: GSR

## 3-phenoxybenzoic acid
A phenoxybenzoic acid in which the phenoxy group is meta to the carboxy group. It is a metabolite of pyrethroid insecticides. (Chemical Entities of Biological Interest Ontology, CHEBI_72631)
Genes: AR, ESR1

## N-(5-(3-dimethylaminobenzamido)-2-methylphenyl)-4-hydroxybenzamide
Genes: CYP1A1, FOS

## 3-hydroxy-4-pentenoic acid
Genes: CASP3, DIABLO

